Relations of Homo sapiens VTRNA2-1 in curated interaction databases, through Pathway Commons

VTRNA2-1 interacts with TRIM25 (BioGRID) [PMID 29117863].